Human herpesvirus 6 strain Z29: curated Gene Ontology annotations
Source: UniProt-GOA
Evidence codes: EXP inferred from experiment; IDA direct assay; IPI physical interaction; ISS sequence or structural similarity

chemokine activity (molecular function, GO:0008009)
- U83 (Putative CC-type chemokine U83): enables, IDA PMID:10364345

protein binding (molecular function, GO:0005515)
- U90 (Protein U90): enables, IPI with UniProtKB:P52630 PMID:20404187

host cell Golgi apparatus (cellular component, GO:0044177)
- U44 (Tegument protein UL51 homolog): located in, ISS

host cell cytoplasm (cellular component, GO:0030430)
- U44: located in, ISS

host cell endoplasmic reticulum lumen (cellular component, GO:0044166)
- U100 (Glycoprotein Q2): located in, ISS

host cell endoplasmic reticulum membrane (cellular component, GO:0044167)
- U20 (Glycoprotein U20): located in, EXP PMID:34721381
- U21 (U21 glycoprotein): located in, EXP PMID:17467766

host cell endoplasmic reticulum-Golgi intermediate compartment (cellular component, GO:0044172)
- U100: located in, ISS

host cell lysosomal membrane (cellular component, GO:0044188)
- U20: located in, EXP PMID:34721381
- U21: located in, EXP PMID:17467766

host cell nucleus (cellular component, GO:0042025)
- DR6 (G2/M cell-cycle inhibitor DR6): located in, ISS

host cell plasma membrane (cellular component, GO:0020002)
- U47 (130 kDa Glycoprotein O): located in, ISS

membrane (cellular component, GO:0016020)
- U24 (U24 protein): located in, ISS

viral tegument (cellular component, GO:0019033)
- U11 (Large structural phosphoprotein): located in, EXP PMID:31767868
- U44: located in, ISS

virion membrane (cellular component, GO:0055036)
- U100: located in, ISS
